Set: MED7
Organism: Saccharomyces cerevisiae
Source: YeastEnrichr library PPI Hubs BioGRID 2018
Set type: interaction partners of the named gene

Genes (86):
ARP7, ADA2, HHF1, HHF2, SRB8, SWI1, ROX3, RPO21, HTB1, RSC8, SRB6, MED7, SWI3, ARP2, SNF2, FAR7, SAC3, SSU72, RPB3, SRB7, clpB, TAF14, RSC2, CCR4, ARC15,
NUT2, FAB1, SFH1, ARC35, BUD31, RSC58, HEK2, GAL11, TAF6, RNQ1, ADH1, FBA1, SRP1, SSB2, STH1, ARC18, SSN2, PGD1, CSE2, ARP9, RPL30, MED1, MED4, MED2, HSP82,
SRB4, NUT1, RCI37, BOI1, MED6, TIF1, GAL4, DHH1, EST1, SNF6, ARP3, SSN3, SNF12, SWP82, TAF10, CRN1, SOH1, SRB5, SPC105, RTT102, RAM2, PGK1, RGR1, SIN4, ARC40,
SPT21, NPL6, SRB2, SNF5, MED8, THP1, ENO2, MPT5, RSC4, MED11, ARC19
